ZNF217 (Homo sapiens): relations recorded in curated interaction databases

ZNF217 interacts with ACE2 (BioGRID) [PMID 37499664]; AHCY (BioGRID) [PMID 27684187]; AR (IntAct/BioGRID) [PMID 33640491]; CALU (BioGRID) [PMID 27684187]; CAPRIN1 (BioGRID) [PMID 27684187]; CBX3 (BioGRID) [PMID 34079125]; COPA (BioGRID) [PMID 35831314]; CSNK1A1 (BioGRID) [PMID 27684187]; CSNK2A1 (IntAct/BioGRID) [PMID 32707033]; CTBP1 (IntAct/BioGRID) [PMID 17130829, 17967884, 18625718, 19242095, 26186194, 26496610 and 6 more]; CTBP2 (IntAct/BioGRID) [PMID 17967884, 19754958, 26496610, 27684187, 35271311, 35831314 and 1 more]; DCAF7 (IntAct) [PMID 35016035]; DDX5 (BioGRID) [PMID 27684187]; DNTTIP1 (BioGRID) [PMID 35831314]; DYRK1B (IntAct/BioGRID) [PMID 32707033]; EFTUD2 (BioGRID) [PMID 27684187]; EHMT1 (BioGRID) [PMID 35831314]; EHMT2 (IntAct/BioGRID) [PMID 19242095, 26028330, 35831314]; ELAVL1 (BioGRID) [PMID 19322201]; ELK3 (IntAct/BioGRID) [PMID 35140242]; ELP1 (BioGRID) [PMID 35831314]; EMD (BioGRID) [PMID 27684187]; ESR1 (IntAct/BioGRID) [PMID 23403292, 31527615]; ESR2 (BioGRID) [PMID 29509190]; EWSR1 (BioGRID) [PMID 27684187].
ZNF217 interacts with FBXO38 (BioGRID) [PMID 30804394]; FEV (IntAct/BioGRID) [PMID 35140242]; GATA3 (IntAct) [PMID 26028330]; GSE1 (BioGRID) [PMID 35831314]; GTF2I (BioGRID) [PMID 35831314]; H3-4 (BioGRID) [PMID 12700765]; HDAC1 (IntAct/BioGRID) [PMID 23752268, 26496610, 28514442, 33961781, 34709266, 35271311 and 1 more]; HDAC2 (IntAct/BioGRID) [PMID 17967884, 18625718, 23752268, 27684187, 35271311, 35831314]; HDAC6 (BioGRID) [PMID 35831314]; HINT1 (BioGRID) [PMID 35831314]; HMG20A (BioGRID) [PMID 35831314]; HMG20B (BioGRID) [PMID 35831314]; HNF1B (IntAct/BioGRID) [PMID 35140242]; HSPA1A (BioGRID) [PMID 35831314]; HSPA1B (BioGRID) [PMID 35831314]; HSPA7 (BioGRID) [PMID 35831314]; HSPA8 (BioGRID) [PMID 27684187]; KDM1A (IntAct/BioGRID) [PMID 12493763, 16079794, 16140033, 17967884, 18625718, 19242095 and 5 more]; KDM5B (BioGRID) [PMID 19242095]; KDR (IntAct) [PMID 31585087]; KIF1B (BioGRID) [PMID 27684187]; KLF12 (IntAct/BioGRID) [PMID 35140242]; KLF3 (IntAct/BioGRID) [PMID 35140242]; KLF8 (IntAct/BioGRID) [PMID 35140242]; MCM2 (BioGRID) [PMID 35831314].
ZNF217 interacts with MCM6 (BioGRID) [PMID 35831314]; MTA3 (IntAct) [PMID 26028330]; MYC (BioGRID) [PMID 30415952, 36424410]; NFATC2 (BioGRID) [PMID 27637333]; NFIX (IntAct/BioGRID) [PMID 35140242]; PAX7 (IntAct/BioGRID) [PMID 35140242]; PAX9 (IntAct/BioGRID) [PMID 35140242]; PHF1 (BioGRID) [PMID 29846670]; PHF21A (BioGRID) [PMID 34709266]; PIPOX (IntAct/BioGRID) [PMID 26186194, 28514442, 33961781]; PPP2CA (BioGRID) [PMID 27684187]; PRKRIP1 (BioGRID) [PMID 35831314]; RBBP8 (BioGRID) [PMID 31636387]; RCN2 (BioGRID) [PMID 27684187]; RCOR1 (BioGRID) [PMID 11171972, 17130829, 17967884, 18625718, 19242095, 27684187 and 3 more]; RCOR3 (BioGRID) [PMID 27684187, 35831314]; RNF31 (BioGRID) [PMID 27545878]; RREB1 (BioGRID) [PMID 35831314]; SAP30 (BioGRID) [PMID 35831314]; SFMBT1 (IntAct/BioGRID) [PMID 27705803]; SMG7 (BioGRID) [PMID 29395067]; SNRNP40 (BioGRID) [PMID 37689310]; SOX6 (IntAct/BioGRID) [PMID 35140242]; SP7 (IntAct/BioGRID) [PMID 35140242]; SRC (IntAct) [PMID 31585087].
ZNF217 interacts with TBR1 (IntAct/BioGRID) [PMID 35140242]; TEAD1 (IntAct/BioGRID) [PMID 35140242]; TLE3 (BioGRID) [PMID 37689310]; TLX1 (IntAct/BioGRID) [PMID 35140242]; TRIM37 (BioGRID) [PMID 32908313]; UBALD2 (BioGRID) [PMID 33961781]; VIM (BioGRID) [PMID 27684187]; VIRMA (BioGRID) [PMID 29507755]; ZBTB18 (BioGRID) [PMID 36414381]; ZMYM2 (BioGRID) [PMID 32891193, 35831314]; ZMYM3 (BioGRID) [PMID 35831314].
ZNF217 is in a complex with CBX4 (CORUM) [PMID 12700765]; CDYL (CORUM) [PMID 12700765]; CTBP1 (CORUM) [PMID 12700765, 16140033]; CTBP2 (CORUM) [PMID 12700765]; EHMT1 (CORUM) [PMID 12700765]; EHMT2 (CORUM) [PMID 12700765]; GSE1 (CORUM) [PMID 12493763, 16079794]; GTF2I (CORUM) [PMID 12493763]; HDAC1 (CORUM) [PMID 11171972, 12493763, 12700765, 16079794, 16140033]; HDAC2 (CORUM) [PMID 11171972, 12493763, 12700765, 16079794]; HMG20A (CORUM) [PMID 16140033]; HMG20B (CORUM) [PMID 11171972, 12493763, 16079794, 16140033]; HSPA1A (CORUM) [PMID 16140033]; HSPA1B (CORUM) [PMID 16140033]; KDM1A (CORUM) [PMID 11171972, 12493763, 12700765, 16079794, 16140033]; LCOR (CORUM) [PMID 12700765]; PHF21A (CORUM) [PMID 11171972, 12493763, 16079794, 16140033]; PHF21B (CORUM) [PMID 16140033]; RCOR1 (CORUM) [PMID 11171972, 12493763, 12700765, 16079794, 16140033]; RCOR3 (CORUM) [PMID 12700765, 16140033]; RREB1 (CORUM) [PMID 12700765, 16140033]; ZEB1 (CORUM) [PMID 12700765]; ZEB2 (CORUM) [PMID 12700765]; ZMYM2 (CORUM) [PMID 12493763, 16079794, 16140033]; ZMYM3 (CORUM) [PMID 12493763].
ZNF217 is in a complex with ZNF516 (CORUM) [PMID 12700765, 16079794].